Pathway: Cytokine Signaling in Immune system
Species: Rattus norvegicus
Database: Reactome, Enrichment Map gene sets
Identifier: 10184623
Note: members projected from human orthologs

Genes (425):
Psma1, Rela, Ube2d1, Eif2ak2, Abce1, Dusp7, Ube2e1, Ppp2r5a, Psmd6, Snap25, Faap100, Fyn, Traf2, Socs3, Il5, Xiap, Syk, Tnfsf14, Hras, Foxo3, Edaradd, Ltbr, Ifngr1, Lta, Il36b,
Akt3, Ikbkb, Ppp2cb, Hspa2, Eif4a1, Il16, Vamp2, Psmd1, Ikbkg, Tnfrsf9, Pik3cd, Map2k4, Tnfrsf14, Trim25, Tnfsf13b, Usp14, Il15ra, Psmd3, Mapk11, LOC120103159, Camk2g, Ubb, Mapkapk3, Tnfsf4, Flt3,
Psma3, Birc2, Vamp7, Eda2r, Ifnar2, Il20rb, Atf1, LOC134483981, Ifngr2, Grb2, Ripk2, Fbxw11, Eif4g1, Il18r1, Kpnb1, Snca, Il9r, Eif4e3, Irak2, Nkiras1, Kpna1, Ifna4l1, Oasl, Il2rb, Faap24,
Rapgef1, Mapk1, Il31, Eif4g2, Il23r, Hsp90b1, Atf2, Psmd7, Psmd8, Ptprz1, Pik3r3, Lrrc14, Becn1, Tbk1, Tnfrsf18, Il18bp, Fancm, Stat1, Camk2d, Csf1r, Nlrc5, Edar, Raf1, Yes1, Ube2d2,
Crk, Csf2, Socs5, Fancc, Stat3, Akt2, Dhx9, Sphk1, Casp8, Ptk2b, Fancl, Nfkb2, Tnfrsf13c, Tnf, Shc1, Ube2d3, Stat5b, Il11ra1, Cul5, Psmb5, Ptpn1, Ifna1, Fancf, Prkra, Ctsg,
Ubbl1, Il10ra, Ifna4, Rps6ka3, Dusp4, Il10, LOC120103162, Ubc, Sos1, Tnfsf9, Myd88, Tslp, LOC120103163, Eloc, Cdk1, Ybx1, Nod1, Sdc1, Il12b, Relb, Cntf, Rbx1, Tnfsf12, Psmb7, Peli2,
Il9, Rnasel, Pik3r1, Fkbp5, Rnf7, Il1rl1, LOC120103161, Dusp3, Ptpn2, Psmc1, Nod2, Ager, Ifi44, Camk2a, Ebi3, Lif, Flnb, Il22, Mapk9, Tec, Pias1, Psma2, S100b, Cd40lg, Il1rap,
Psmc4, Eif4a2, Dnajc3, Arih1, Irs1, Cd40, Crlf1, Psmb1, Mapk3, Sumo1, Il1rapl1, Prlr, Uba3, Inpp5d, Mapk7, Tnfrsf11b, Il13ra2, Ghr, Peli1, Jak3, Il13ra1, Mapk8, Psmc3, Mavs, Il18rap,
Map2k3, Il19, Irak3, Ppm1b, Tnfrsf1a, Il7r, Il20, Il6, Il24, Csf3, Traf6, Lyn, Hspa8, Il1f10, Casp3, Mapk14, Ifnlr1, Tnfrsf1b, Psmb3, Csf2rb, Fos, Il1rl2, Psma6, Il1rn, Stat6,
Ltb, Tab3, Fanca, Eif4a3, Tnfrsf17, Kras, Ifnar1, Stx4, Psmd12, Ppp2ca, Tnfrsf11a, Il12rb2, Nras, Psmc6, H3c15, Psmb6, Il3, Lck, Cul1, Il1r1, Il36a, Irak1, Mapt, Sh2b1, Stat5a,
Fance, Il10rb, Plcg1, Casp1, Il20ra, Ppp2r1b, Tnfsf15, Mx2, Dus2, Gsdmd, Eda, Smarca4, Adar, Il22ra2, Usp18, Skp1, Gh1, Stx1a, LOC120103158, App, Chuk, Tp53, Il11, Pik3ca, P4hb,
Psmc5, Il18, Rps27a, Tnfrsf4, Ifit1bl, Pik3r2, Rps6ka2, Rig1, Hspa1b, Peli3, Il6r, Il1a, Vav1, Irak4, Vrk3, Psma5, Cd4, LOC120103160, Csf1, Il1b, Map3k7, Il6st, Ywhaz, Ifnl3, Sos2,
Ifi44l, Il4, Ilf3, Psmb2, Ptpn6, Rps6ka5, Hmgb1l2, Il7, Il27, Prkaca, ENSRNOG00000065554, Adrm1, Prl, Il22ra1, Il12rb1, Cntfr, Il13, Il2ra, Tab1, Hspa1a, Tnfrsf8, Il1r2, Sqstm1, Elob, N4bp1,
Il31ra, Il34, Ube2m, Pde12, Grb10, Tab2, Il21r, Tnfsf18, Eif4e, Psmd14, Tnfsf11, Ptpn11, Gab2, Hck, Faap20, Akt1, Traf3, Ilf2, Il15, Canx, Isg15, Lifr, Il2, Stat2, Jun,
Psmb4, Ube2v1l1, Hmgb1, Crkl, Tnfrsf12a, Fancg, Il12a, Psma7, Nfkbib, Mapkapk2, Tnfsf13, Npm1, Il4r, Psmb6l1, Irf3, Tarbp2, Osmr, Stx3, Il23a, Psmd11, Ifnl1, Tyk2, Irf9, Uba7, Irs2,
Psmd2, Cbl, Hspa1l, Eif4g3, Map2k6, Prkcd, Jak2, Pik3cb, Psmc2, Tollip, Il3ra, Map3k14, Il33, Jak1, Ppp2r1a, Inppl1, Ifng, Map3k3, Nkiras2, Brwd1, Stxbp2, Ctf1, Btrc, Ifnb1, Psmd13,
Tnfrsf25, Psma4, Il36g, Nlrx1, Socs1, Clcf1, Map2k7, Il21, Dusp6, Nfkbia, Ppp2r5d, Il36rn, Osm, Nedd4, Camk2b, Fancb, Txlna, Birc3, Tnfrsf13b, Hmgb1l1, Rps6ka1, Tnfsf8, Nck1, Ube2l6, Mapk10
